aspirin-induced respiratory disease
Caenorhabditis elegans, Alliance of Genome Resources disease annotations

An intrinsic asthma that is characterized by severe and prolonged airway obstruction after the ingestion of aspirin or other non-steroidal anti-inflammatory drugs.

Identifier: DOID:0080822
Synonyms: AERD; aspirin exacerbated respiratory disease; aspirin-induced asthma; Aspirin Induced Asthmas; Aspirin Induced Asthma Syndrome; Aspirin-Induced Asthma Syndromes
Parent terms: is a drug allergy; is a intrinsic asthma
Child terms with annotated genes: asthma, nasal polyps, and aspirin intolerance (1)
Evidence codes: IEA electronic annotation

Associated genes (4):
- haf-8 (HAlF transporter (PGP related)): implicated via orthology, IEA based on TAP2 (Hsa)
- hsp-1 (Heat shock protein hsp-1): implicated via orthology, IEA based on HSPA1B (Hsa)
- tbx-33 (Putative T-box protein 33): implicated via orthology, IEA based on TBX21 (Hsa)
- haf-7 (HAlF transporter (PGP related)): implicated via orthology, IEA based on TAP2 (Hsa)
